# hereditary spastic paraplegia 72B

Organism: Xenopus laevis
Source: Alliance of Genome Resources disease annotations
Evidence codes: IEA electronic annotation

A hereditary spastic paraplegia that has material basis in compound heterozygous mutation in the REEP2 gene on chromosome 5q31.

Associated genes (2):
- reep2.L (receptor accessory protein 2 L homeolog): implicated via orthology, IEA based on REEP2 (Hsa)
- reep2.S (receptor accessory protein 2 S homeolog): implicated via orthology, IEA based on REEP2 (Hsa)

Identifier: DOID:0070642
Synonyms: autosomal recessive spastic paraplegia type 72; spastic paraplegia 72, autosomal recessive; spastic paraplegia 72B; spastic paraplegia 72B, autosomal recessive; SPG72B
Parent terms: is a autosomal recessive disease; is a hereditary spastic paraplegia
